Organism: Homo sapiens
Source: ChEA3 tissue library, lung
Content: genes co-expressed with the factor in samples of this tissue

Co-expressed genes (300):
RP4-569D19.5 ZNF397 BTBD7P1 FAM184B STRIP2 DNASE1 PLCE1 GDPGP1 PLEKHA3 RP11-38O23.4 BTBD9 PARD6B RP11-44M6.3 PPARA PCDHGA10 TPH1 NEUROD1 ME2 ZNF26 KCNJ3 RNF168 BMPR1B PDE11A ZNG1C MAFF
CNNM2 EFNA5 LMOD3 RP11-113I24.1 NDUFV3 TNFSF13B ARID3A RP11-93O17.2 RP5-994D16.11 BCDIN3D LLNLF-187D8.1 RPSAP48 TNFRSF13C HEPACAM DCUN1D3 ZNF333 SLC60A2P1 SYT14 TRIM72 NEUROD2 LRRC37A KIAA1210 EFR3B KLLN PCNX2
ZNF268 CEBPZOS ZNF546 PDGFA HMGN1P14 SULT1A1 TRIM41 CNKSR2 RP11-334E6.2 FBXL17 RIPOR2 MYOG U2AF1L4 TOX4 SLC2A4 LRRC69 ACVR2A NTNG1 GPR85 SDC3 ERCC4 KCNJ2 KLHL30 S1PR2 FADS3
TTC39C PPM1N DPP6 OXA1L NCALD PCDHB1 ZNF100 CNR2 SCUBE1 MARVELD3 NR6A1 FGF8 ZNF570 FAM110B OSBPL6 TIMM50 LCMT2 RP11-43P5.1 GMFB MTHFD2P1 HNRNPA1P54 UBTFL9 PGBD4 ZNF280B CYCSP35
AC000367.1 RNASEH2B SLC30A7 RPGRIP1 PTGIR GRM3 RBM22P2 ZNF302 MOGAT3 PRCP ATAD3C FAM234B USP8 WNT3 ZNF652 ZNF70 C10orf67 RSRC1 ENPP1 AC073055.2 CHST5 SPATA17 GPLD1 PRRG3 TIAL1
DR1 ANKS1B CACNA1D TRPM4 SLC4A1 SPG7 FGF18 RAB12 GPATCH2 PAK3 MARVELD2 ACVR2B GRIN2A MORC2 ZNF578 AL513523.1 AL513523.2 RP11-473P24.2 PAX5 RAD54L2 SPATA4 GPR35 MIA2 BAP1 ZSWIM1
SLC17A8 GCNT4 KXD1 SUZ12P1 RP11-354K4.1 RP11-451G4.2 NOX4 SOX11 ADH6 GABBR2 CACNG2 PRLHR THRB WIPF3 ZNF527 RAD52 NLGN3 PCDH9 DNMT3A PIGX NKX3-1 GJD2 CADPS RRP15 CELF4
AMER3 ADNP AHDC1 DAW1 RAD51C CACNA1A ZNHIT1 SLITRK4 NMD3 WIPF2 EMX2 KANK1 FAM124A OR5H1 AC091493.1 USF1 SLC3A1 SRSF6 LRRC4C RHD CCNC RSKR RALYL CEP41 RP11-484L7.1
FGF12 AMFR FMR1 RP11-503N18.5 GON4L HSP90AB7P SHROOM1 MIXL1 USP49 CD47 CPEB1 DAAM1 IDH2 CT55 CTSLP2 TRIM45 LPIN3 PLD5 COMMD4 MDGA2 SLITRK5 SLC26A4 AP1M1 SSH1 ZBTB20
PIAS2 HAUS5 RNF24 SERAC1 ZNF483 TIPE1 ZNF121 COL19A1 PPIL6 TRIM59 OR4A4P CTD-2369P2.10 AC073072.6 C1DP3 RP11-820K3.2 KLF2P4 NEK8 DPF3 PDZD7 NOG ZNF778 BAG4 CAMK2B ICA1L SENP2
TNRC6B CRPPA NPM1P40 KCNMB1 RBFOX3 ZNF320 FBXL18 MEMO1 AC083899.1 PRKN TWIST1 PER2 PSG2 ATP1B2 GPM6B RBMXL3 KIN SLC25A48 MRPS23 ZDHHC15 HNRNPA1P40 ZNF419 METTL16 ASAP1 VDAC1P8
BICC1 YIPF4 PDYN CT47A12 CDKAL1 GPALPP1 RRN3P3 COMP IL5RA MYO9A RBM23 DENND4A SLC25A45 LRRC19 KBTBD7 KCNJ15 KAT7 DCLRE1C GTF2H5 RNF150 TTC28 ABC9-43961700F1.1 VAMP2 INTS6 PCDHGB6

Transcription factor: SHOX (SHOX homeobox)
